HELLP Syndrome
Homo sapiens, DisGeNET, curated associations

UMLS: C0162739
Class: Disease or Syndrome

Associated genes (4):
- CD46 (CD46 molecule): score 0.33; ORPHANET; 1 papers
- CFH (complement factor H): score 0.32; ORPHANET; 2 papers
- CFI (complement factor I): score 0.32; ORPHANET; 2 papers
- HELLPAR (HELLP associated long non-coding RNA): score 0.30; ORPHANET; 1 papers
